Organism: Danio rerio
Source: FishEnrichr library GO Biological Process GeneRIF Predicted zscore
Set type: genes predicted for the term from their co-expression with genes already linked to it

Genes (76):
- dtnba (dystrobrevin, beta a)
- rpl5a (ribosomal protein L5a)
- itgb1a (integrin subunit beta 1a)
- pard6gb (par-6 family cell polarity regulator gamma b)
- hapln1a (hyaluronan and proteoglycan link protein 1a)
- amotl2a (angiomotin like 2a)
- naca (nascent polypeptide associated complex subunit alpha)
- boc (BOC cell adhesion associated, oncogene regulated)
- notch3 (notch receptor 3)
- slit3 (slit homolog 3 (Drosophila))
- ewsr1a (EWS RNA binding protein 1a)
- yap1 (Yes1 associated transcriptional regulator)
- epha4a (eph receptor A4a)
- smad1 (SMAD family member 1)
- fzd7a (frizzled class receptor 7a)
- cav1 (caveolin 1)
- inppl1a (inositol polyphosphate phosphatase like 1a)
- pcdh18b (protocadherin 18b)
- wnt5b (wingless-type MMTV integration site family, member 5b)
- selenon (selenoprotein N)
- myh9a (myosin, heavy chain 9a, non-muscle)
- jam3b (junctional adhesion molecule 3b)
- myo1cb (myosin Ic, paralog b)
- col2a1b (collagen, type II, alpha 1b)
- mmp14a (matrix metallopeptidase 14a (membrane-inserted))
- cdon (cell adhesion associated, oncogene regulated)
- foxc1b (forkhead box C1b)
- klf6a (KLF transcription factor 6a)
- sulf1 (sulfatase 1)
- gas6 (growth arrest specific 6)
- col1a1b (collagen, type I, alpha 1b)
- frem1b (Fras1 related extracellular matrix 1b)
- cd2ap (CD2 associated protein)
- jupa (junction plakoglobin a)
- fgfr1a (fibroblast growth factor receptor 1a)
- ephb4b (eph receptor B4b)
- rock2a (rho-associated, coiled-coil containing protein kinase 2a)
- cdh2 (cadherin 2, type 1, N-cadherin (neuronal))
- wls (Wnt ligand secretion mediator)
- ybx1 (Y box binding protein 1)
- vclb (vinculin b)
- creb3l2 (cAMP responsive element binding protein 3 like 2)
- lamb1a (laminin subunit beta 1a)
- gpc4 (glypican 4)
- fgfr2 (fibroblast growth factor receptor 2)
- akt2 (AKT serine/threonine kinase 2)
- plod1a (procollagen-lysine, 2-oxoglutarate 5-dioxygenase 1a)
- dusp6 (dual specificity phosphatase 6)
- col12a1a (collagen, type XII, alpha 1a)
- mmp14b (matrix metallopeptidase 14b (membrane-inserted))
- tp53bp2a (tumor protein p53 binding protein, 2a)
- ism1 (isthmin 1)
- dld (deltaD)
- crabp2a (cellular retinoic acid binding protein 2, a)
- mdka (midkine a)
- zeb1b (zinc finger E-box binding homeobox 1b)
- col4a5 (collagen type IV alpha 5 chain)
- ackr3b (atypical chemokine receptor 3b)
- fzd2 (frizzled class receptor 2)
- dlx3b (distal-less homeobox 3b)
- col18a1a (collagen type XVIII alpha 1 chain a)
- net1 (neuroepithelial cell transforming 1)
- sox9a (SRY-box transcription factor 9a)
- csnk1da (casein kinase 1, delta a)
- meis1b (Meis homeobox 1 b)
- rab11a (RAB11a, member RAS oncogene family)
- cemip2 (cell migration inducing hyaluronidase 2)
- col4a6 (collagen, type IV, alpha 6)
- krt8 (keratin 8)
- lum (lumican)
- ajuba (ajuba LIM protein)
- myh10 (myosin, heavy chain 10, non-muscle)
- tp63 (tumor protein p63)
- plxnb2a.1 (plexin b2a, tandem duplicate 1)
- mmp2 (matrix metallopeptidase 2)
- tfap2a (transcription factor AP-2 alpha)

Set: regulation of Ras protein signal transduction (GO:0046578)
